Organism: Homo sapiens
Source: DisGeNET, all sources
Class: Disease or Syndrome

Score 0.3 or more (34):
- C3 (complement C3)
- IL1B (interleukin 1 beta)
- IL6 (interleukin 6)
- MMP9 (matrix metallopeptidase 9)
- PLAT (plasminogen activator, tissue type)
- ADORA1 (adenosine A1 receptor)
- ALOX5 (arachidonate 5-lipoxygenase)
- ATF3 (activating transcription factor 3)
- SERPINH1 (serpin family H member 1)
- EDN1 (endothelin 1)
- FOS (Fos proto-oncogene, AP-1 transcription factor subunit)
- GABRA6 (gamma-aminobutyric acid type A receptor subunit alpha6)
- CXCL2 (C-X-C motif chemokine ligand 2)
- HSPD1 (heat shock protein family D (Hsp60) member 1)
- ICAM1 (intercellular adhesion molecule 1)
- IGF1 (insulin like growth factor 1)
- IL6ST (interleukin 6 cytokine family signal transducer)
- CXCR2 (C-X-C motif chemokine receptor 2)
- IL11 (interleukin 11)
- JUNB (JunB proto-oncogene, AP-1 transcription factor subunit)
- NGF (nerve growth factor)
- PLAU (plasminogen activator, urokinase)
- PLD1 (phospholipase D1)
- S100A5 (S100 calcium binding protein A5)
- CCL2 (C-C motif chemokine ligand 2)
- CCL7 (C-C motif chemokine ligand 7)
- SOD2 (superoxide dismutase 2)
- STAT3 (signal transducer and activator of transcription 3)
- TNFAIP6 (TNF alpha induced protein 6)
- XDH (xanthine dehydrogenase)
- FGF21 (fibroblast growth factor 21)
- IL22 (interleukin 22)
- SMOX (spermine oxidase)
- SPHK2 (sphingosine kinase 2)

Score 0.1 to 0.3 (104):
- CASP3 (caspase 3)
- SLC12A2 (solute carrier family 12 member 2)
- PARP1 (poly(ADP-ribose) polymerase 1)
- AP2B1 (adaptor related protein complex 2 subunit beta 1)
- AGER (advanced glycosylation end-product specific receptor)
- AGT (angiotensinogen)
- AK1 (adenylate kinase 1)
- APAF1 (apoptotic peptidase activating factor 1)
- APOE (apolipoprotein E)
- APP (amyloid beta precursor protein)
- AQP4 (aquaporin 4)
- BAD (BCL2 associated agonist of cell death)
- BAX (BCL2 associated X, apoptosis regulator)
- BCL2 (BCL2 apoptosis regulator)
- BDNF (brain derived neurotrophic factor)
- BNIP3 (BCL2 interacting protein 3)
- BNIP3L (BCL2 interacting protein 3 like)
- CAMK2A (calcium/calmodulin dependent protein kinase II alpha)
- CASP6 (caspase 6)
- CASP9 (caspase 9)
- RUNX1 (RUNX family transcription factor 1)
- CD86 (CD86 molecule)
- CRH (corticotropin releasing hormone)
- CSF3 (colony stimulating factor 3)
- CYP2E1 (cytochrome P450 family 2 subfamily E member 1)
- ACE (angiotensin I converting enzyme)
- NQO1 (NAD(P)H quinone dehydrogenase 1)
- DNMT3A (DNA methyltransferase 3 alpha)
- EGR1 (early growth response 1)
- EGR2 (early growth response 2)
- EGR4 (early growth response 4)
- EIF2S1 (eukaryotic translation initiation factor 2 subunit alpha)
- ELANE (elastase, neutrophil expressed)
- ERCC6 (ERCC excision repair 6, chromatin remodeling factor)
- MTOR (mechanistic target of rapamycin kinase)
- GAPDH (glyceraldehyde-3-phosphate dehydrogenase)
- GHSR (growth hormone secretagogue receptor)
- CXCR3 (C-X-C motif chemokine receptor 3)
- GRIN1 (glutamate ionotropic receptor NMDA type subunit 1)
- GSK3B (glycogen synthase kinase 3 beta)
- HAS2 (hyaluronan synthase 2)
- HIF1A (hypoxia inducible factor 1 subunit alpha)
- HMGB1 (high mobility group box 1)
- HMOX1 (heme oxygenase 1)
- HP (haptoglobin)
- HSPA4 (heat shock protein family A (Hsp70) member 4)
- IL4 (interleukin 4)
- IL5 (interleukin 5)
- IL6R (interleukin 6 receptor)
- IL13 (interleukin 13)
- IRF4 (interferon regulatory factor 4)
- EPCAM (epithelial cell adhesion molecule)
- MAG (myelin associated glycoprotein)
- MAPT (microtubule associated protein tau)
- MT3 (metallothionein 3)
- NFE2L2 (NFE2 like bZIP transcription factor 2)
- NFKBIA (NFKB inhibitor alpha)
- NGFR (nerve growth factor receptor)
- NOS2 (nitric oxide synthase 2)
- OGG1 (8-oxoguanine DNA glycosylase)
- SERPINE1 (serpin family E member 1)
- PAWR (pro-apoptotic WT1 regulator)
- PDGFRA (platelet derived growth factor receptor alpha)
- PDGFRB (platelet derived growth factor receptor beta)
- SERPINF1 (serpin family F member 1)
- MAPK1 (mitogen-activated protein kinase 1)
- MAPK3 (mitogen-activated protein kinase 3)
- PTPRZ1 (protein tyrosine phosphatase receptor type Z1)
- RPL28 (ribosomal protein L28)
- SLC2A1 (solute carrier family 2 member 1)
- SLC9A1 (solute carrier family 9 member A1)
- SLPI (secretory leukocyte peptidase inhibitor)
- SMO (smoothened, frizzled class receptor)
- SOD1 (superoxide dismutase 1)
- ABCC8 (ATP binding cassette subfamily C member 8)
- TGFB1 (transforming growth factor beta 1)
- TH (tyrosine hydroxylase)
- CLDN5 (claudin 5)
- TNF (tumor necrosis factor)
- TNFRSF1A (TNF receptor superfamily member 1A)
- UPP1 (uridine phosphorylase 1)
- DYNLL1 (dynein light chain LC8-type 1)
- BECN1 (beclin 1)
- FADD (Fas associated via death domain)
- NAE1 (NEDD8 activating enzyme E1 subunit 1)
- AIFM1 (apoptosis inducing factor mitochondria associated 1)
- HDAC9 (histone deacetylase 9)
- HDAC4 (histone deacetylase 4)
- SNAP91 (synaptosome associated protein 91)
- HDAC5 (histone deacetylase 5)
- NAMPT (nicotinamide phosphoribosyltransferase)
- ARC (activity regulated cytoskeleton associated protein)
- CRTC1 (CREB regulated transcription coactivator 1)
- SIRT1 (sirtuin 1)
- HTRA2 (HtrA serine peptidase 2)
- EPN1 (epsin 1)
- GHRL (ghrelin and obestatin prepropeptide)
- RGMA (repulsive guidance molecule BMP co-receptor a)
- HAMP (hepcidin antimicrobial peptide)
- ACE2 (angiotensin converting enzyme 2)
- BCAN (brevican)
- NOD2 (nucleotide binding oligomerization domain containing 2)
- GRPEL1 (GrpE like 1, mitochondrial)
- HVCN1 (hydrogen voltage gated channel 1)

Score below 0.1, mostly text-mined (7):
- C20orf181 (chromosome 20 putative open reading frame 181)
- ABCD1 (ATP binding cassette subfamily D member 1)
- CSF2 (colony stimulating factor 2)
- LAMC2 (laminin subunit gamma 2)
- MMP1 (matrix metallopeptidase 1)
- STK39 (serine/threonine kinase 39)
- WNK3 (WNK lysine deficient protein kinase 3)

Disease: Infarction, Middle Cerebral Artery
UMLS: C0740392
